# GDP-mannose 3,5-epimerase activity

Organism: Arabidopsis thaliana
Source: Gene Ontology annotations
Aspect: molecular function
Evidence codes: IDA direct assay; IEA electronic annotation; ISS sequence or structural similarity

Catalysis of the reaction: GDP-mannose = GDP-L-galactose.

Genes annotated directly (1):
- GME (GDP-D-mannose 3',5'-epimerase): enables, IDA PMID:11752432; IEA; ISS PMID:11752432

Identifier: GO:0047918
Parent terms: is a racemase and epimerase activity, acting on carbohydrates and derivatives
